Therapeutic Target Database, literature-reported target

Drugs by highest clinical status
Investigative: Alpha-D-Mannose (inhibitor)

Function: Shared alpha chain of the active heterodimeric glycoprotein hormones thyrotropin/thyroid stimulating hormone/TSH, lutropin/luteinizing hormone/LH, follitropin/follicle stimulating hormone/FSH and choriogonadotropin/CG. These hormones bind specific receptors on target cells that in turn activate downstream signaling pathways.
Class: Glycoprotein hormone
Synonyms: Thyrotropin alpha chain; Thyroid-stimulating hormone alpha chain; TSH-alpha; Lutropin alpha chain; Luteinizing hormone alpha chain; LSH-alpha; Glycoprotein hormones alpha chain; Follitropin alpha chain; Follicle-stimulating hormone alpha chain; FSH-alpha; Chorionic gonadotrophin subunit alpha; Choriogonadotropin alpha chain; CG-alpha; Anterior pituitary glycoprotein hormones common subunit alpha
Gene: CGA
Target: Glycoprotein hormones alpha (CGA)
